Organism: Homo sapiens
Source: GTRD 20.06 (part 1 of 6)
Method: at least one ChIP-seq meta-cluster of the factor in the promoter, -1000 to +100 bp from the transcription start site

Bound genes (17448):
7SK, A1BG, A1BG-AS1, A2M, A2M-AS1, AAAS, AACS, AADACP1, AADAT, AAGAB, AAMDC, AAMP, AANAT, AAR2, AARD, AARS1, AARS2, AARSD1, AASDHPPT, AATBC, AATF, ABALON, ABAT, ABCA1, ABCA10,
ABCA11P, ABCA13, ABCA15P, ABCA17P, ABCA2, ABCA3, ABCA4, ABCA5, ABCA7, ABCA9, ABCB4, ABCB5, ABCB6, ABCB8, ABCB9, ABCC1, ABCC10, ABCC11, ABCC2, ABCC3, ABCC4, ABCC5-AS1, ABCC6, ABCD1, ABCD2,
ABCD3, ABCD4, ABCE1, ABCF1, ABCF2, ABCF3, ABCG1, ABCG2, ABHD10, ABHD11, ABHD12, ABHD14A, ABHD14A-ACY1, ABHD14B, ABHD16A, ABHD17A, ABHD17B, ABHD17C, ABHD2, ABHD3, ABHD4, ABHD5, ABHD8, ABI1, ABI2,
ABI3, ABI3BP, ABITRAM, ABL1, ABL2, ABLIM1, ABLIM2, ABR, ABRACL, ABRAXAS1, ABRAXAS1P1, ABRAXAS2, ABT1, ABTB1, ABTB2, AC000067.1, AC000068.2, AC001226.1, AC002128.2, AC002310.4, AC002384.1, AC002470.1, AC002480.4, AC003092.1, AC003101.2,
AC003682.1, AC003685.1, AC003988.1, AC004054.1, AC004069.1, AC004156.1, AC004160.1, AC004231.3, AC004233.1, AC004233.2, AC004253.2, AC004466.2, AC004471.1, AC004528.2, AC004637.1, AC004691.1, AC004702.1, AC004771.3, AC004771.4, AC004803.1, AC004817.3, AC004825.2, AC004839.2, AC004869.2, AC004895.1,
AC004908.2, AC004917.1, AC004946.2, AC005008.2, AC005014.2, AC005154.3, AC005154.4, AC005180.2, AC005229.4, AC005256.1, AC005280.1, AC005304.1, AC005306.1, AC005332.1, AC005332.4, AC005339.1, AC005342.1, AC005355.1, AC005381.1, AC005479.1, AC005520.5, AC005523.1, AC005537.1, AC005540.1, AC005606.1,
AC005606.2, AC005614.1, AC005632.3, AC005696.1, AC005703.1, AC005736.2, AC005759.1, AC005786.2, AC005828.5, AC005837.4, AC005845.1, AC005908.2, AC005909.1, AC005912.2, AC005920.1, AC005921.2, AC005972.1, AC005972.3, AC005999.1, AC006058.3, AC006076.1, AC006116.10, AC006159.1, AC006159.2, AC006305.1,
AC006441.3, AC006449.6, AC006482.1, AC006483.2, AC006504.7, AC006566.1, AC006581.1, AC007029.1, AC007099.2, AC007250.1, AC007349.1, AC007349.4, AC007383.3, AC007403.1, AC007405.3, AC007513.1, AC007601.2, AC007638.1, AC007663.3, AC007731.3, AC007834.1, AC007881.3, AC007950.2, AC007952.6, AC007953.1,
AC007998.4, AC008063.2, AC008080.3, AC008147.1, AC008250.2, AC008280.3, AC008403.3, AC008406.3, AC008438.2, AC008440.3, AC008443.4, AC008507.2, AC008522.1, AC008537.4, AC008569.1, AC008572.1, AC008592.2, AC008608.2, AC008662.1, AC008676.1, AC008686.1, AC008703.1, AC008708.1, AC008734.2, AC008735.1,
AC008735.2, AC008738.1, AC008750.5, AC008764.2, AC008764.6, AC008805.2, AC008875.1, AC008897.2, AC008914.1, AC009061.1, AC009063.3, AC009065.5, AC009093.4, AC009093.6, AC009118.2, AC009118.3, AC009120.5, AC009126.1, AC009133.4, AC009139.1, AC009139.2, AC009166.1, AC009269.3, AC009269.5, AC009271.1,
AC009309.1, AC009318.4, AC009464.1, AC009486.1, AC009522.1, AC009560.1, AC009570.1, AC009630.2, AC009720.1, AC009806.1, AC009812.1, AC009961.1, AC010105.1, AC010198.1, AC010201.1, AC010205.1, AC010223.1, AC010271.2, AC010280.3, AC010319.3, AC010327.5, AC010333.3, AC010335.1, AC010336.1, AC010504.1,
AC010531.5, AC010531.7, AC010654.1, AC010735.2, AC010761.2, AC010761.5, AC010761.6, AC010834.1, AC010967.2, AC010976.1, AC010983.1, AC010997.3, AC011005.4, AC011131.1, AC011333.1, AC011337.1, AC011445.2, AC011466.1, AC011468.5, AC011481.1, AC011491.3, AC011498.1, AC011511.3, AC011518.1, AC011595.2,
AC011601.1, AC011726.3, AC011731.1, AC011815.1, AC011891.2, AC012055.1, AC012065.1, AC012150.2, AC012213.2, AC012291.2, AC012306.2, AC012307.1, AC012313.7, AC012313.9, AC012358.3, AC012368.1, AC012409.4, AC012417.1, AC012462.2, AC012506.2, AC012508.2, AC012531.1, AC012615.1, AC012615.4, AC012645.4,
AC012676.3, AC013356.3, AC013394.1, AC013403.2, AC013451.2, AC013452.2, AC013546.1, AC013553.3, AC013565.3, AC013652.2, AC013724.1, AC013726.1, AC013762.1, AC015712.1, AC015712.7, AC015726.1, AC015726.2, AC015795.1, AC015802.5, AC015813.1, AC015813.4, AC015819.2, AC015845.2, AC015849.2, AC015909.4,
AC015912.1, AC015912.3, AC015936.2, AC016027.1, AC016257.1, AC016405.2, AC016526.4, AC016542.1, AC016722.3, AC016738.1, AC016773.1, AC016831.1, AC016907.2, AC017002.1, AC017015.2, AC017048.3, AC017083.1, AC017104.1, AC017104.3, AC018442.2, AC018521.2, AC018521.3, AC018552.3, AC018558.2, AC018607.1,
AC018653.1, AC018653.3, AC018761.2, AC018766.1, AC018866.1, AC019118.2, AC019131.2, AC019197.1, AC019209.1, AC019209.2, AC019211.1, AC019254.1, AC019349.1, AC020551.1, AC020611.2, AC020656.1, AC020659.2, AC020765.2, AC020900.1, AC020905.1, AC020922.4, AC020978.4, AC021016.3, AC021192.1, AC021231.1,
AC021491.1, AC021506.1, AC021549.1, AC021785.1, AC021979.1, AC021979.2, AC022007.1, AC022034.4, AC022098.4, AC022113.1, AC022146.2, AC022154.1, AC022167.1, AC022167.2, AC022182.1, AC022201.2, AC022306.2, AC022364.1, AC022400.2, AC022400.4, AC022509.3, AC022509.4, AC022535.1, AC022613.2, AC022706.1,
AC022784.6, AC022916.4, AC023034.2, AC023043.4, AC023051.1, AC023137.1, AC023200.1, AC023469.2, AC023481.1, AC023509.3, AC023669.1, AC023669.2, AC023906.3, AC024028.1, AC024267.6, AC024270.2, AC024575.1, AC024603.1, AC024909.1, AC025165.4, AC025259.1, AC025262.1, AC025271.3, AC025283.2, AC025287.2,
AC025370.1, AC025423.1, AC025437.4, AC025576.2, AC025580.3, AC025766.1, AC025810.1, AC026191.1, AC026202.2, AC026316.2, AC026367.2, AC026401.1, AC026401.2, AC026458.2, AC026471.1, AC026474.1, AC026691.1, AC026765.2, AC026780.1, AC026785.3, AC026803.1, AC026803.2, AC027031.2, AC027117.1, AC027237.4,
AC027307.1, AC027335.1, AC027601.3, AC027644.3, AC027702.1, AC027801.3, AC027808.2, AC034102.3, AC034102.6, AC034102.7, AC034114.2, AC034195.1, AC034206.1, AC037450.1, AC037486.1, AC040170.1, AC040914.1, AC044839.2, AC044849.1, AC048341.2, AC051619.8, AC051649.1, AC053503.5, AC060765.1, AC062004.1,
AC062015.1, AC063926.1, AC063962.1, AC064801.1, AC064805.1, AC064807.3, AC064836.2, AC067817.2, AC068205.1, AC068205.2, AC068234.3, AC068385.1, AC068418.1, AC068473.5, AC068580.1, AC068675.1, AC068724.1, AC068790.2, AC068831.6, AC068880.3, AC068898.2, AC068985.1, AC069079.1, AC069148.1, AC069185.1,
AC069209.1, AC069213.1, AC072062.1, AC073050.1, AC073263.1, AC073263.2, AC073283.2, AC073288.1, AC073314.1, AC073325.1, AC073389.1, AC073530.1, AC073641.1, AC073896.4, AC073957.1, AC074031.1, AC074032.1, AC074052.2, AC074286.1, AC074327.1, AC078777.1, AC078802.1, AC078846.1, AC078850.2, AC078851.1,
AC078880.4, AC078929.1, AC078962.1, AC078962.3, AC079305.1, AC079305.3, AC079313.2, AC079362.1, AC079384.1, AC079598.1, AC079790.1, AC079834.2, AC079949.1, AC079949.2, AC080013.5, AC080078.1, AC080129.1, AC083801.2, AC083843.2, AC083880.1, AC083900.1, AC084018.1, AC084018.2, AC084030.1, AC084082.1,
AC084125.1, AC084262.1, AC084346.1, AC084398.2, AC084781.2, AC084871.1, AC084876.1, AC087190.1, AC087190.2, AC087239.1, AC087257.1, AC087289.2, AC087289.5, AC087388.1, AC087430.1, AC087501.1, AC087521.1, AC087521.3, AC087623.1, AC087623.2, AC087623.3, AC087749.2, AC087752.3, AC090044.1, AC090109.1,
AC090206.1, AC090229.1, AC090236.2, AC090360.1, AC090398.1, AC090409.1, AC090559.2, AC090572.3, AC090607.5, AC090617.1, AC090617.3, AC090692.1, AC090844.2, AC090948.2, AC090970.2, AC091045.1, AC091053.2, AC091133.1, AC091133.3, AC091212.1, AC091271.1, AC091564.6, AC091820.2, AC091962.1, AC091979.1,
AC092067.1, AC092112.1, AC092117.1, AC092120.1, AC092140.1, AC092142.2, AC092143.2, AC092155.1, AC092159.3, AC092171.4, AC092265.1, AC092295.1, AC092327.2, AC092354.1, AC092422.1, AC092431.1, AC092435.1, AC092436.3, AC092468.1, AC092675.1, AC092687.2, AC092720.1, AC092807.1, AC092807.2, AC092807.3,
AC092868.2, AC092941.2, AC092944.1, AC093010.2, AC093152.1, AC093382.1, AC093424.1, AC093484.4, AC093503.1, AC093512.1, AC093702.1, AC093843.1, AC093865.1, AC093904.1, AC093911.1, AC093916.1, AC095050.1, AC095057.2, AC096736.1, AC096736.2, AC096745.2, AC096772.1, AC096920.1, AC096921.2, AC096992.2,
AC097372.1, AC097461.1, AC097641.2, AC098614.1, AC098850.2, AC098868.1, AC098934.4, AC099314.1, AC099508.1, AC099524.1, AC099541.1, AC099550.1, AC099681.2, AC099681.3, AC099753.1, AC100778.3, AC100791.1, AC100835.1, AC100861.2, AC100871.2, AC100872.2, AC103591.3, AC103724.3, AC103726.1, AC103740.2,
AC103843.1, AC103925.1, AC103993.1, AC104063.1, AC104123.1, AC104187.1, AC104211.3, AC104389.2, AC104461.1, AC104506.1, AC104532.2, AC104564.5, AC104623.1, AC104653.2, AC104662.2, AC104695.4, AC104777.1, AC104794.2, AC104823.1, AC104961.1, AC104985.1, AC105020.5, AC105105.4, AC105137.2, AC105177.1,
AC105206.1, AC106028.2, AC106037.3, AC106732.1, AC106739.1, AC106791.2, AC106820.4, AC107074.1, AC107294.3, AC107884.2, AC108134.2, AC108136.1, AC108449.3, AC108488.1, AC108488.2, AC108751.4, AC108863.2, AC109347.2, AC109460.4, AC110285.6, AC110769.2, AC111149.2, AC112211.1, AC112219.2, AC112220.2,
AC112236.2, AC113189.3, AC113331.1, AC113418.1, AC114271.1, AC114401.1, AC114488.3, AC114489.1, AC114730.1, AC114776.1, AC114803.1, AC114808.1, AC114939.1, AC114956.1, AC114956.3, AC115102.1, AC115618.1, AC115622.1, AC115989.1, AC116021.1, AC116025.2, AC116036.2, AC117383.1, AC117386.2, AC117394.2,
AC117465.1, AC117498.1, AC118553.1, AC118754.2, AC118755.1, AC119424.1, AC119800.1, AC120024.1, AC120042.1, AC121338.1, AC121338.2, AC121757.1, AC121761.2, AC123595.1, AC123595.2, AC124045.1, AC124067.1, AC124067.2, AC124067.4, AC124276.1, AC124283.1, AC124290.2, AC124784.1, AC124861.1, AC124944.1,
AC125494.1, AC126178.1, AC126696.1, AC126763.1, AC127002.2, AC127024.2, AC127024.3, AC127459.1, AC127496.6, AC127521.1, AC127522.1, AC128709.1, AC130343.2, AC130404.1, AC131212.1, AC131254.2, AC132217.1, AC132872.1, AC132872.2, AC133550.2, AC133550.3, AC133552.5, AC133919.2, AC134043.2, AC134349.1,
AC134682.1, AC134772.1, AC135048.3, AC135050.4, AC135050.5, AC135166.1, AC135178.4, AC135279.4, AC135371.1, AC137590.2, AC137630.2, AC137735.1, AC137834.2, AC137932.3, AC137936.1, AC138057.1, AC138360.1, AC138466.1, AC138932.5, AC139493.2, AC139530.1, AC139718.2, AC139887.1, AC142472.1, AC144450.1,
AC145207.2, AC145207.7, AC145285.3, AC145285.6, AC145423.3, AC211476.2, AC233992.3, AC239800.2, AC242426.2, AC242426.3, AC243571.2, AC243585.1, AC243585.2, AC243773.2, AC243829.2, AC243965.2, AC244093.3, AC244250.1, AC245014.1, AC245014.3, AC245052.1, AC246785.3, AC254629.1, AC254633.1, ACAA1,
ACAA2, ACAA2P1, ACACA, ACACB, ACAD10, ACAD11, ACAD9, ACADL, ACADM, ACADSB, ACADVL, ACAN, ACAP1, ACAP2, ACAP3, ACAT1, ACAT2, ACBD3, ACBD4, ACBD5, ACCS, ACCSL, ACD, ACER2, ACER3,
ACIN1, ACKR2, ACLY, ACO2, ACOD1, ACOT1, ACOT13, ACOT7, ACOT8, ACOX1, ACOX2, ACOX3, ACP1, ACP2, ACP6, ACSF3, ACSL1, ACSL3, ACSL4, ACSL5, ACSL6, ACSS1, ACSS2, ACSS3, ACTB,
ACTBL2, ACTE1P, ACTG1, ACTG1P25, ACTL6A, ACTMAP, ACTN1, ACTN1-DT, ACTN4, ACTR10, ACTR1B, ACTR2, ACTR3, ACTR3C, ACTR6, ACTRT3, ACVR1, ACVR2B, ACVR2B-AS1, ACY1, ACYP2, AD000671.3, ADAD2, ADAM10, ADAM11,
ADAM12, ADAM15, ADAM17, ADAM19, ADAM1B, ADAM22, ADAM23, ADAM32, ADAM9, ADAMTS1, ADAMTS10, ADAMTS12, ADAMTS15, ADAMTS18, ADAMTS3, ADAMTS5, ADAMTS6, ADAMTS7P4, ADAMTS9, ADAMTS9-AS1, ADAMTS9-AS2, ADAMTSL1, ADAMTSL3, ADAMTSL4, ADAMTSL5,
ADAP1, ADAP2, ADAR, ADARB2, ADAT1, ADAT2, ADAT3, ADCK1, ADCK5, ADCY3, ADCY4, ADCY6, ADCY6-DT, ADCY7, ADCY9, ADD1, ADD2, ADD3, ADD3-AS1, ADGRA1, ADGRA3, ADGRB2, ADGRD1, ADGRE3, ADGRE5,
ADGRF3, ADGRF4, ADGRF5, ADGRG1, ADGRG3, ADGRG6, ADGRL1, ADGRL1-AS1, ADGRL2, ADGRL4, ADGRV1, ADH4, ADH5, ADH6, ADHFE1, ADIG, ADIPOR1, ADIPOR2, ADISSP, ADK, ADM, ADNP, ADNP2, ADO, ADORA1,
ADORA2A, ADORA2B, ADPGK, ADPRH, ADPRHL1, ADPRM, ADPRS, ADRA1B, ADRA1D, ADRA2A, ADRA2C, ADRM1, ADSS1, ADSS2, ADTRP, AEBP1, AEBP2, AEN, AF064860.1, AF111167.1, AF121898.1, AF123462.1, AF124730.1, AF129075.2, AF129408.1,
AF279873.3, AFAP1, AFAP1L1, AFDN, AFF1, AFF4, AFF4-DT, AFG1L, AFG2A, AFG2B, AFG3L1P, AFG3L2, AFMID, AFP, AFTPH, AGA, AGAP1, AGAP1-IT1, AGAP11, AGAP3, AGBL2, AGBL5, AGBL5-AS1, AGFG1, AGFG2,
AGGF1, AGK, AGK-DT, AGL, AGMAT, AGMO, AGO1, AGO2, AGO4, AGPAT1, AGPAT4, AGPS, AGPS-DT, AGR2, AGRN, AGT, AGTPBP1, AGXT, AHCTF1, AHCY, AHCYL1, AHCYL2, AHI1, AHI1-DT, AHNAK,
AHNAK2, AHR, AHRR, AHSA1, AHSA2P, AHSG, AIDA, AIF1, AIF1L, AIFM1, AIFM2, AIG1, AIM2, AIMP1, AIMP2, AIP, AIRE, AIRIM, AJ003147.1, AJ003147.2, AJ006995.1, AJ009632.1, AJ009632.2, AJ011931.1, AJ239322.1,
AJ239322.2, AJAP1, AJM1, AJUBA, AK1, AK2, AK3, AK4, AK5, AK6, AK9, AKAP1, AKAP1-DT, AKAP10, AKAP11, AKAP12, AKAP13, AKAP17A, AKAP19, AKAP2, AKAP3, AKAP6, AKAP7, AKAP8, AKAP8L,
AKAP9, AKIP1, AKIRIN1, AKIRIN2, AKNA, AKNAD1, AKR1A1, AKR1B1, AKR1B10, AKR1B10P2, AKR1B15, AKR1C1, AKR1C2, AKR1C3, AKR1C4, AKR1D1, AKR7A2, AKT1S1, AKT2, AKT3, AKTIP, AL008635.1, AL008718.2, AL020996.3, AL020997.2,
AL021408.1, AL021878.2, AL022313.2, AL022313.3, AL023653.1, AL023803.3, AL023806.1, AL023881.1, AL031665.2, AL031668.1, AL031670.1, AL031772.1, AL031773.1, AL031848.1, AL033381.2, AL033384.1, AL033504.1, AL033528.2, AL034349.1, AL034428.1, AL034548.1, AL035045.1, AL035427.1, AL035541.1, AL035658.1,
AL035701.1, AL049552.1, AL049597.2, AL049775.2, AL049775.3, AL049780.2, AL050402.1, AL050403.2, AL078645.1, AL080276.2, AL109614.1, AL110292.1, AL117332.1, AL117335.1, AL117378.2, AL118558.3, AL121578.3, AL121583.1, AL121612.1, AL121759.2, AL121761.1, AL121790.2, AL121796.1, AL121890.5, AL121892.1,
AL121895.2, AL121906.1, AL121944.1, AL121989.1, AL132711.1, AL132801.1, AL132857.1, AL133268.3, AL133304.1, AL133396.2, AL133410.1, AL133467.2, AL133481.1, AL133551.1, AL135746.1, AL135905.1, AL135910.1, AL136115.1, AL136164.4, AL136298.1, AL136376.1, AL136501.1, AL136982.7, AL136985.2, AL137026.1,
AL137071.1, AL137220.1, AL137224.1, AL137784.2, AL137802.2, AL137856.1, AL138690.1, AL138760.1, AL138762.1, AL138767.1, AL138831.1, AL138831.2, AL138895.1, AL139035.1, AL139099.4, AL139118.1, AL139120.1, AL139124.1, AL139142.1, AL139246.4, AL139246.5, AL139280.1, AL139288.1, AL139383.1, AL139384.2,
AL139412.1, AL139420.2, AL157392.3, AL157400.3, AL157400.5, AL157413.1, AL157884.2, AL157937.1, AL158151.3, AL158151.4, AL158152.2, AL158817.1, AL158835.2, AL158847.1, AL159972.1, AL160004.1, AL160035.1, AL160291.1, AL160313.1, AL160408.4, AL161638.2, AL161640.1, AL161668.1, AL161734.1, AL161757.2,
AL161785.2, AL161785.3, AL161937.1, AL161938.1, AL162171.1, AL162274.1, AL162311.3, AL162726.1, AL163953.1, AL352979.2, AL352984.1, AL353052.2, AL353622.2, AL353651.1, AL353708.1, AL353708.3, AL353771.1, AL353801.3, AL353803.4, AL353811.1, AL354836.1, AL354892.1, AL354919.1, AL355001.2, AL355073.1,
AL355075.3, AL355075.4, AL355102.5, AL355112.1, AL355297.3, AL355303.1, AL355310.1, AL355490.2, AL355497.2, AL355581.1, AL355596.1, AL356019.2, AL356124.2, AL356310.1, AL356441.1, AL356488.2, AL356489.1, AL356652.1, AL356859.1, AL356966.1, AL357033.3, AL357054.4, AL357314.1, AL357500.1, AL357514.1,
AL357673.2, AL358176.4, AL358472.4, AL358613.2, AL358790.1, AL358933.1, AL358937.1, AL359182.1, AL359258.2, AL359551.1, AL359636.1, AL359706.1, AL359710.1, AL359711.2, AL359878.1, AL360012.1, AL360268.1, AL360270.3, AL365181.4, AL365205.3, AL365295.1, AL365356.4, AL365436.2, AL390254.1, AL390294.1,
AL390728.5, AL390760.1, AL390816.2, AL390860.1, AL391069.3, AL391095.3, AL391262.1, AL392046.1, AL392172.1, AL442128.2, AL445223.1, AL445430.2, AL445471.2, AL445490.1, AL449266.1, AL450313.1, AL450345.1, AL450468.2, AL451042.1, AL451085.1, AL451137.2, AL499627.1, AL512288.1, AL512488.1, AL512506.1,
AL512625.2, AL512791.1, AL513165.1, AL513211.1, AL513314.1, AL513314.2, AL513320.1, AL513321.2, AL513323.1, AL513412.1, AL513523.3, AL583722.1, AL583722.2, AL583803.1, AL589843.1, AL589990.1, AL590133.1, AL590666.1, AL590787.1, AL590822.1, AL591845.1, AL592146.1, AL592164.1, AL592402.1, AL592430.1,
AL592494.2, AL596094.1, AL596244.1, AL596247.1, AL603840.1, AL606970.1, AL627171.1, AL645608.1, AL645608.2, AL645941.1, AL662844.4, AL662884.1, AL669970.2, AL671710.1, AL683887.1, AL691403.2, AL691515.1, AL731566.3, AL731571.1, AL731577.1, AL731577.2, AL732314.6, AL732437.1, AL807757.2, AL928654.2,
ALAD, ALAS1, ALB, ALCAM, ALDH16A1, ALDH18A1, ALDH1A1, ALDH1A2, ALDH1A3-AS1, ALDH1B1, ALDH1L1, ALDH1L1-AS2, ALDH1L2, ALDH2, ALDH3A1, ALDH3A2, ALDH3B1, ALDH4A1, ALDH6A1, ALDH7A1, ALDH9A1, ALDOA, ALDOC, ALG1, ALG10,
ALG10B, ALG11, ALG12, ALG13, ALG14, ALG1L9P, ALG2, ALG3, ALG5, ALG8, ALG9, ALK, ALKBH2, ALKBH3, ALKBH3-AS1, ALKBH4, ALKBH5, ALKBH6, ALKBH7, ALKBH8, ALMS1, ALOX12, ALOX5AP, ALOXE3, ALPK1,
ALPK2, ALPP, ALS2, ALYREF, AMANZI, AMBP, AMBRA1, AMD1, AMDHD1, AMDHD2, AMER1, AMFR, AMMECR1, AMMECR1L, AMN1, AMN1-AS1, AMOTL1, AMOTL2, AMPD2, AMPD3, AMPH, AMT, AMZ1, AMZ2, AMZ2P1,
ANAPC1, ANAPC10, ANAPC11, ANAPC13, ANAPC15, ANAPC16, ANAPC2, ANAPC5, ANG, ANGEL1, ANGEL2, ANGPT1, ANGPT2, ANGPTL1, ANGPTL6, ANGPTL8, ANK1, ANK2, ANK3, ANKAR, ANKDD1A, ANKEF1, ANKFY1, ANKH, ANKHD1,
ANKHD1-DT, ANKHD1-EIF4EBP3, ANKIB1, ANKLE2, ANKMY1, ANKMY2, ANKRA2, ANKRD1, ANKRD10, ANKRD11, ANKRD11-AS2, ANKRD12, ANKRD13A, ANKRD13C, ANKRD13C-DT, ANKRD13D, ANKRD16, ANKRD17, ANKRD17-DT, ANKRD18B, ANKRD19P, ANKRD2, ANKRD20A11P, ANKRD22, ANKRD23,
ANKRD24, ANKRD26, ANKRD27, ANKRD28, ANKRD31, ANKRD33BP1, ANKRD34A, ANKRD36, ANKRD36B, ANKRD36C, ANKRD37, ANKRD39, ANKRD40, ANKRD42, ANKRD42-DT, ANKRD44, ANKRD46, ANKRD50, ANKRD53, ANKRD54, ANKRD55-AS1, ANKRD6, ANKS1A, ANKS1B, ANKS3,
ANKS4B, ANKS6, ANKUB1, ANKZF1, ANLN, ANO10, ANO2, ANO3, ANO8, ANP32AP1, ANP32B, ANP32E, ANPEP, ANTKMT, ANTXR1, ANTXR2, ANXA1, ANXA11, ANXA13, ANXA2, ANXA2R, ANXA3, ANXA4, ANXA5, ANXA6,
ANXA7, ANXA8L1, AOAH, AOC4P, AOPEP, AOX1, AOX2P, AP000347.2, AP000350.5, AP000355.1, AP000640.1, AP000692.2, AP000757.2, AP000769.2, AP000781.1, AP000864.1, AP000892.1, AP000894.4, AP000915.2, AP000936.1, AP000997.3, AP001007.3, AP001062.2, AP001107.3, AP001107.5,
AP001160.2, AP001160.3, AP001160.4, AP001172.1, AP001178.3, AP001180.2, AP001208.1, AP001267.4, AP001269.4, AP001363.2, AP001412.1, AP001432.1, AP001437.1, AP001596.1, AP001619.1, AP001970.1, AP001972.4, AP002008.1, AP002433.1, AP002478.2, AP002761.4, AP003049.2, AP003059.2, AP003064.1, AP003064.2,
AP003068.1, AP003119.1, AP003119.3, AP003123.1, AP003168.2, AP003174.1, AP003306.1, AP003393.1, AP003419.2, AP003419.3, AP003469.3, AP003555.1, AP003900.1, AP004609.1, AP004609.3, AP005137.2, AP005229.2, AP005264.1, AP005264.4, AP005329.3, AP005482.2, AP006219.1, AP006295.1, AP006621.1, AP006621.4,
AP006748.1, AP1AR, AP1B1, AP1G1, AP1G2, AP1M1, AP1M2, AP1S1, AP2A1, AP2A2, AP2B1, AP2M1, AP2S1, AP3B1, AP3B2, AP3D1, AP3M1, AP3M2, AP3S1, AP3S2, AP4B1, AP4E1, AP4M1, AP4S1, AP5B1,
AP5M1, AP5S1, AP5Z1, APAF1, APBA2, APBA3, APBB2, APBB3, APC, APC2, APCDD1L, APCDD1L-DT, APEH, APEX1, APEX2, APH1A, APH1B, API5, APIP, APLF, APLP2, APMAP, APOA2, APOA5, APOB,
APOBEC1, APOBEC3B, APOBEC3C, APOBEC3D, APOBEC3F, APOBEC3G, APOBR, APOC2, APOC3, APOD, APOH, APOL1, APOL2, APOL3, APOLD1, APOM, APOO, APOOL, APP, APPBP2, APPL2, APTR, APTX, AQP1, AQP3,
AQP5, AQP5-AS1, AQP7, AQR, ARAF, ARAP1, ARAP1-AS2, ARAP2, ARAP3, ARB2A, ARC, AREL1, ARF1, ARF3, ARF4, ARF6, ARFGAP1, ARFGAP2, ARFGEF1, ARFGEF1-DT, ARFGEF2, ARFGEF3, ARFIP1, ARFIP2, ARFRP1,
ARG1, ARG2, ARHGAP1, ARHGAP10, ARHGAP11A, ARHGAP12, ARHGAP17, ARHGAP18, ARHGAP19, ARHGAP19-SLIT1, ARHGAP21, ARHGAP22, ARHGAP24, ARHGAP25, ARHGAP26, ARHGAP27, ARHGAP28, ARHGAP29, ARHGAP29-AS1, ARHGAP31-AS1, ARHGAP32, ARHGAP33, ARHGAP35, ARHGAP4, ARHGAP40,
ARHGAP42, ARHGAP42-AS1, ARHGAP44, ARHGAP45, ARHGAP5, ARHGAP9, ARHGDIA, ARHGDIB, ARHGEF1, ARHGEF10, ARHGEF10L, ARHGEF11, ARHGEF12, ARHGEF15, ARHGEF16, ARHGEF17, ARHGEF17-AS1, ARHGEF18, ARHGEF19, ARHGEF2, ARHGEF2-AS1, ARHGEF25, ARHGEF28, ARHGEF3, ARHGEF37,
ARHGEF38-IT1, ARHGEF39, ARHGEF40, ARHGEF6, ARHGEF7, ARHGEF9, ARID1A, ARID1B, ARID2, ARID3A, ARID3B, ARID4A, ARID4B, ARID5A, ARID5B, ARIH1, ARIH2, ARK2N, ARL1, ARL11, ARL13B, ARL14, ARL14EP, ARL14EPL, ARL15,
ARL16, ARL2, ARL2-SNX15, ARL2BP, ARL3, ARL4A, ARL4D, ARL5A, ARL5B, ARL6, ARL6IP1, ARL6IP4, ARL6IP5, ARL6IP6, ARL8A, ARL8B, ARMC1, ARMC2, ARMC5, ARMC7, ARMC9, ARMCX1, ARMCX3, ARMCX4, ARMCX6,
ARMH1, ARMH3, ARMH4, ARNT, ARNT2, ARPC1A, ARPC2, ARPC3, ARPC5, ARPC5L, ARPP19, ARPP21-AS1, ARRB1, ARRB2, ARRDC1, ARRDC2, ARRDC3, ARRDC3-AS1, ARRDC4, ARSA, ARSB, ARSD, ARSG, ARSJ, ARSK,
ARSL, ARTN, ARV1, ARVCF, AS3MT, ASAH1, ASAP1, ASB1, ASB13, ASB16-AS1, ASB18, ASB5, ASB6, ASB7, ASB8, ASCC1, ASCC2, ASCC3, ASF1A, ASF1B, ASGR1, ASGR2, ASH1L, ASH2L, ASIC1,
ASL, ASNS, ASNSD1, ASPA, ASPH, ASPHD1, ASPHD2, ASPM, ASPSCR1, ASRGL1, ASS1, ASTE1, ASTN2, ASXL1, ASXL2, ASXL3, ATAD2, ATAD2B, ATAD3A, ATAD3B, ATAD5, ATAT1, ATE1, ATF1, ATF2,
ATF3, ATF4, ATF5, ATF6, ATF6-DT, ATF6B, ATF7, ATF7-NPFF, ATF7IP, ATF7IP2, ATG10, ATG101, ATG12, ATG13, ATG14, ATG16L1, ATG16L2, ATG2A, ATG3, ATG4B, ATG4C, ATG5, ATG7, ATG9A, ATG9B,
ATIC, ATL1, ATL2, ATL3, ATM, ATMIN, ATN1, ATOSA, ATOSB, ATOX1, ATP10A, ATP10A-DT, ATP10D, ATP11A, ATP11B, ATP13A1, ATP13A3, ATP13A4, ATP1A1, ATP1A1-AS1, ATP1B1, ATP1B3, ATP23, ATP2A1, ATP2A1-AS1,
ATP2A2, ATP2A3, ATP2B1, ATP2B4, ATP2C1, ATP5F1A, ATP5F1B, ATP5F1E, ATP5IF1, ATP5MC1, ATP5MC2, ATP5MC3, ATP5ME, ATP5MF, ATP5MF-PTCD1, ATP5MGP3, ATP5MJ, ATP5MK, ATP5PB, ATP5PF, ATP5PO, ATP6AP2, ATP6V0A1, ATP6V0A2, ATP6V0B,
ATP6V0CP3, ATP6V0D1, ATP6V0D1-DT, ATP6V0D2, ATP6V0E1P1, ATP6V1A, ATP6V1B1, ATP6V1B1-AS1, ATP6V1B2, ATP6V1C1, ATP6V1D, ATP6V1E1, ATP6V1E2, ATP6V1F, ATP6V1FP1, ATP6V1G1, ATP6V1G2, ATP6V1G2-DDX39B, ATP6V1H, ATP7A, ATP7B, ATP8A1, ATP8B1-AS1, ATP8B2, ATP8B3,
ATP8B4, ATP9A, ATP9B, ATPAF1, ATPAF2, ATPSCKMT, ATR, ATRN, ATRX, ATXN1, ATXN10, ATXN1L, ATXN2, ATXN2L, ATXN3, ATXN7, ATXN7L1, ATXN7L2, ATXN7L3, AUH, AUNIP, AUP1, AURKA, AURKAIP1, AUTS2,
AVEN, AVIL, AVL9, AVPI1, AVPR2, AXDND1, AXIN1, AXIN2, AXL, AZGP1, AZI2, AZIN1, AZIN2, B2M, B3GALNT1, B3GALNT2, B3GALT2, B3GALT4, B3GALT5, B3GALT6, B3GALT9, B3GAT3, B3GLCT, B4GALT1, B4GALT3,
B4GALT4, B4GALT5, B4GALT6, B4GALT7, B4GAT1, B4GAT1-DT, B9D1, B9D2, BAALC, BABAM1, BABAM2, BACC1, BACE2, BACH2, BAG1, BAG2, BAG3, BAG4, BAG5, BAG6, BAHCC1, BAHD1, BAIAP2, BAIAP2-DT, BAIAP2L1,
BAIAP3, BAK1, BAMBI, BANF1, BANK1, BANP, BAP1, BARHL1, BASP1, BATF, BATF2, BATF3, BAX, BAZ1A-AS1, BAZ1B, BAZ2A, BAZ2B, BBC3, BBIP1, BBOF1, BBOX1, BBOX1-AS1, BBS1, BBS10, BBS12,
BBS2, BBS5, BBS7, BBS7-DT, BBS9, BBX, BCAM, BCAN-AS2, BCAP29, BCAP31, BCAR1, BCAR3, BCAS1, BCAS2, BCAS3, BCAS4, BCAT1, BCAT2, BCCIP, BCDIN3D, BCDIN3D-AS1, BCHE, BCKDHA, BCKDHB, BCKDK,
BCL10, BCL11B, BCL2, BCL2A1, BCL2L1, BCL2L11, BCL2L12, BCL2L13, BCL2L15, BCL2L2, BCL2L2-PABPN1, BCL3, BCL6, BCL6B, BCL9, BCL9L, BCLAF1, BCO2, BCR, BCRP2, BCRP8, BCS1L, BCYRN1, BDH1, BDKRB1,
BDKRB2, BDNF, BDNF-AS, BDP1, BEAN1, BECN1, BEGAIN, BEND6, BEND7, BEST1, BEST3, BET1, BET1L, BEX1, BEX2, BEX3, BEX4, BFAR, BFSP1, BGLAP, BHLHA15, BHLHA9, BHLHE22-AS1, BHLHE40, BHLHE40-AS1,
BHMT, BHMT2, BICD1, BICD1-AS1, BICD2, BICRA, BICRA-AS2, BICRAL, BIN1, BIN3, BIRC2, BIRC3, BIRC5, BIRC6, BIVM, BKGD, BLCAP, BLID, BLM, BLMH, BLOC1S1, BLOC1S2, BLOC1S3, BLOC1S4, BLOC1S5,
BLOC1S5-TXNDC5, BLOC1S6, BLTP2, BLTP3B, BLTP3B-DT, BLVRB, BLZF1, BMAL1, BMERB1, BMF, BMI1, BMP1, BMP2K, BMP2K-DT, BMP4, BMPER, BMPR1AP1, BMPR1B, BMS1, BMS1P4, BMS1P4-AGAP5, BNC2, BNIP1, BNIP2, BNIP3,
BNIP3L, BOC, BOD1, BOD1L1, BOLA1, BOLA3, BOLA3-DT, BOP1, BORA, BORCS5, BORCS7, BORCS8, BPGM, BPHL, BPI, BPIFB1, BPIFB2, BPNT1, BPTF, BRAF, BRAP, BRCA1, BRCA2, BRCC3, BRD1,
BRD10, BRD2, BRD3, BRD3OS, BRD4, BRD7, BRD8, BRD9, BRF1, BRF2, BRI3, BRI3BP, BRINP2, BRINP3, BRINP3-DT, BRIP1, BRIX1, BRME1, BRMS1, BRMS1L, BROX, BRPF1, BRPF3, BRSK1, BRSK2,
BRWD1, BRWD3, BSCL2, BSDC1, BSG, BTAF1, BTBD1, BTBD10, BTBD16, BTBD18, BTBD19, BTBD2, BTBD3, BTBD6, BTBD7, BTBD9, BTC, BTD, BTF3, BTG1, BTG2, BTG2-DT, BTG3, BTG3-AS1, BTK,
BTN2A2, BTN3A2, BTNL12P, BTNL8, BTRC, BUB1, BUB1B, BUB3, BUD13, BUD13-DT, BUD23, BUD31, BX284668.6, BX322234.2, BX323046.1, BX539320.1, BYSL, BZW1, BZW1-AS1, BZW2, C10orf143, C10orf67, C10orf88, C10orf90, C10orf95-AS1,
C11orf24, C11orf52, C11orf58, C11orf65, C11orf68, C11orf71, C11orf86, C11orf91, C11orf96, C11orf98, C12orf42, C12orf43, C12orf60, C12orf75-AS1, C12orf76, C14orf93, C15orf40, C15orf62, C16orf46, C16orf46-AS1, C16orf95, C16orf95-DT, C16orf96, C17orf100, C17orf114,
C17orf75, C18orf32, C18orf54, C19orf12, C19orf25, C19orf33, C19orf38, C19orf44, C19orf47, C19orf48P, C19orf53, C19orf73, C19orf81, C1D, C1GALT1, C1GALT1C1, C1GALT1C1L, C1orf105, C1orf122, C1orf141, C1orf159, C1orf198, C1orf21, C1orf210, C1orf216,
C1orf220, C1orf226, C1orf35, C1orf50, C1orf52, C1orf74, C1QBP, C1QL1, C1QL4, C1QTNF1, C1QTNF1-AS1, C1QTNF2, C1QTNF6, C1QTNF7, C1QTNF9, C1QTNF9B, C1R, C1RL, C1RL-AS1, C1S, C2, C2-AS1, C20orf141, C20orf204, C21orf58,
C21orf91, C22orf23, C22orf31, C22orf46P, C2CD2L, C2CD3, C2CD4D, C2CD5, C2orf42, C2orf68, C2orf69, C2orf72, C2orf76, C2orf78, C2orf80, C2orf92, C3, C3AR1, C3orf38, C3orf49, C3orf52, C3orf85, C4orf33, C4orf36, C4orf46,
C4orf51, C4orf54, C5AR1, C5AR2, C5orf15, C5orf24, C5orf34, C5orf46, C5orf63, C6orf120, C6orf132, C6orf136, C6orf47, C6orf52, C6orf58, C6orf62, C6orf89, C7orf25, C8B, C8G, C8orf33, C8orf34, C8orf44, C8orf58, C8orf74,
C8orf76, C8orf82, C8orf88, C9, C9orf163, C9orf43, C9orf72, C9orf78, C9orf85, CA11, CA13, CA3, CA5A, CA5BP1, CA6, CA9, CAAP1, CAB39, CAB39L, CABIN1, CABLES1, CABLES2, CABP1, CABP5, CACFD1,
CACHD1, CACNA1A, CACNA1D, CACNA2D3-AS1, CACNA2D4, CACNB1, CACNB3, CACNG2, CACNG6, CACNG7, CACTIN, CACTIN-AS1, CACUL1, CACYBP, CAD, CADM1, CADM1-AS1, CADM2, CADM4, CADPS2, CALCOCO1, CALCRL, CALD1, CALHM3, CALHM5,
CALM1, CALM2, CALM3, CALR, CALR3, CALU, CAMK1, CAMK1G, CAMK2B, CAMK2D, CAMK2G, CAMK2N1, CAMK2N2, CAMK4, CAMKK2, CAMKMT, CAMLG, CAMSAP1, CAMSAP2, CAMTA1, CAMTA2, CAND1, CANT1, CANX, CAP1,
CAP2, CAPG, CAPN1, CAPN1-AS1, CAPN10, CAPN14, CAPN15, CAPN2, CAPN3, CAPN5, CAPN6, CAPN7, CAPN8, CAPNS1, CAPRIN1, CAPRIN2, CAPS, CAPS2, CAPZA1, CAPZA2, CAPZB, CARD10, CARD14, CARD19, CARD6,
CARD8, CARD8-AS1, CARD9, CARF, CARHSP1, CARHSP1-DT, CARM1, CARNMT1, CARS1, CARS2, CASC11, CASC17, CASC18, CASC2, CASC3, CASD1, CASK, CASKIN2, CASP1, CASP10, CASP2, CASP3, CASP4, CASP4LP, CASP6,
CASP7, CASP8, CASP8AP2, CASP9, CAST, CASTOR1, CASTOR3P, CASZ1, CAT, CATSPER1, CATSPERD, CATSPERE, CATSPERG, CAV1, CAV2-DT, CAVIN2, CAVIN3, CBARP, CBFA2T2, CBFB, CBLB, CBLL1, CBLN1, CBLN3, CBR1,
CBR3, CBR3-AS1, CBR4, CBX1, CBX2, CBX3, CBX3P2, CBX4, CBX5, CBX6, CBX7, CBX8, CBY1, CBY3, CC2D1A, CC2D1B, CCAR1, CCAR2, CCDC102B, CCDC106, CCDC107, CCDC117, CCDC12, CCDC121, CCDC124,
CCDC125, CCDC13, CCDC134, CCDC136, CCDC137, CCDC138, CCDC14, CCDC140, CCDC141, CCDC142, CCDC144CP, CCDC146, CCDC149, CCDC15, CCDC150, CCDC157, CCDC159, CCDC162P, CCDC163, CCDC167, CCDC169, CCDC169-SOHLH2, CCDC17, CCDC171, CCDC174,
CCDC178, CCDC18, CCDC181, CCDC183, CCDC183-AS1, CCDC186, CCDC190, CCDC191, CCDC192, CCDC197, CCDC198, CCDC22, CCDC24, CCDC25, CCDC28B, CCDC3, CCDC30, CCDC32, CCDC33, CCDC34, CCDC38, CCDC43, CCDC47, CCDC50, CCDC57,
CCDC59, CCDC6, CCDC61, CCDC62, CCDC66, CCDC68, CCDC69, CCDC7, CCDC70, CCDC74B, CCDC77, CCDC8, CCDC80, CCDC82, CCDC83, CCDC85C, CCDC86, CCDC87, CCDC88A, CCDC88B, CCDC88C, CCDC9, CCDC90B, CCDC91, CCDC92B,
CCDC93, CCDC97, CCDC9B, CCHCR1, CCL15, CCL16, CCL2, CCL20, CCL24, CCL26, CCL27, CCL3, CCL7, CCM2, CCN1, CCN2, CCN3, CCN4, CCNA2, CCNB1, CCNB1IP1, CCNB2, CCNB3, CCNC, CCND1,
CCND3, CCNDBP1, CCNE1, CCNF, CCNG1, CCNG2, CCNH, CCNI, CCNJL, CCNK, CCNL1, CCNL2, CCNT1, CCNT2, CCNY, CCNYL1, CCNYL2, CCP110, CCPG1, CCR1, CCR10, CCR3, CCR5AS, CCR7, CCRL2

Factor: FOSL2 (FOS like 2, AP-1 transcription factor subunit)
